RNA polymerase I complex
Candida parapsilosis CDC317, Gene Ontology annotations

RNA polymerase I, one of three nuclear DNA-directed RNA polymerases found in all eukaryotes, is a multisubunit complex; typically it produces rRNAs. Two large subunits comprise the most conserved portion including the catalytic site and share similarity with other eukaryotic and bacterial multisubunit RNA polymerases. The remainder of the complex is composed of smaller subunits (generally ten or more), some of which are also found in RNA polymerase III and others of which are also found in RNA polymerases II and III. Although the core is competent to mediate ribonucleic acid synthesis, it requires additional factors to select the appropriate template.

Identifier: GO:0005736
Synonyms: DNA-directed RNA polymerase I complex
Parent terms: is a DNA-directed RNA polymerase complex; is a nuclear protein-containing complex; part of nucleolus
Aspect: cellular component
Evidence codes: IEA electronic annotation

Genes annotated directly (2):
- RPP2B (ribosomal protein P2): part of, IEA
- NUC1: part of, IEA
